PD232327
Homo sapiens, Probes & Drugs

Targets (8):
- FTL (ferritin light chain): biochemical pActivity 4.65
- NPSR1 (neuropeptide S receptor 1): biochemical pActivity 4.7
- P2RX1 (purinergic receptor P2X 1): cellular pActivity 4.6
- P2RX3 (purinergic receptor P2X 3): cellular pActivity 4.85
- P2RX4 (purinergic receptor P2X 4): biochemical pActivity 4.37; cellular pActivity 4.94
- P2RX7 (purinergic receptor P2X 7): cellular pActivity 4.16
- PTBP1 (polypyrimidine tract binding protein 1): biochemical pActivity 5.3
- SMN1 (survival of motor neuron 1, telomeric): biochemical pActivity 5.4
